Organism: Danio rerio
Source: Alliance of Genome Resources disease annotations
Evidence codes: IEA electronic annotation

Associated genes (2):
- tsc1a (TSC complex subunit 1a): implicated via orthology, IEA based on TSC1 (Hsa)
- tsc1b (TSC complex subunit 1b): implicated via orthology, IEA based on TSC1 (Hsa)

Disease: tuberous sclerosis 1
A tuberous sclerosis that is characterized by hamartomas in multiple organ systems and has material basis in heterozygous mutation in the TSC1 gene on chromosome 9q34.
Identifier: DOID:0080324
Synonyms: TSC1
Parent terms: is a tuberous sclerosis
